Regulation of glycolysis by fructose 26-bisphosphate metabolism
Homo sapiens, miEAA, miRPathDB Reactome mature

microRNAs (4):
hsa-miR-4306 hsa-miR-185-5p hsa-miR-4644 hsa-miR-3977
